Organism: Homo sapiens
Source: Harmonizome dataset TargetScan Predicted Conserved microRNA Targets
Set type: microRNA
Association: target gene-microRNA associations predicted using conserved miRNA seed sequences
Measurement: association by computational motif search

Genes (440):
PTPRB, GNS, MBD1, MAGEB3, SEMA6A, SLC38A1, SRRM4, SUB1, EEIG2, ANKMY2, ALOX5, CHODL, SLC6A1, MINDY2, NCALD, CAV2, CCNL1, ZCCHC12, ZCCHC18, ESPL1, ZNF80, MAPDA, KCNMB2, ARHGAP32, SIK3,
ZNF706, USP50, GSE1, CDK13, FOXK1, RRM2, DNAJC16, PLXNA1, YPEL2, BRPF3, PRKD2, AMN1, EIF4E3, TFAP2B, COPA, ORC5, TGFBR1, BOLL, LBH, SORCS3, SLC32A1, DLG3, LRRN1, ZSWIM6, TRPS1,
DNM1, AMD1, EXTL2, STRBP, FLRT3, FAM117B, ATXN3, GJC1, C11orf91, LHFPL3, FOXP2, ARIH1, HPCA, SASH1, DPH3, TVP23B, SMIM9, AP5M1, GABBR2, KMT2C, IFT80, ROBO2, CDH10, UBE2Z, BICRAL,
FYTTD1, FAM229A, NECAB1, YTHDF2, TMEM121B, CHD7, STAT2, ANKRD34C, SLC6A17, ZNF609, EPB41L1, SMC1A, SLC23A2, PNOC, SLC5A3, UBFD1, DCX, MTX3, DRAP1, MPPE1, MCM8, ELMOD2, USP22, HNRNPA1, SOST,
PALM2AKAP2, ERBB4, TMEM167A, COLGALT2, HEXIM1, SPRY3, PTER, CHP1, ZBTB44, EGR3, EGR2, ZNF704, KCNQ3, SLC71A2, LPP, HMGA2, NR3C1, PDCL, SAMD4A, HMGB3, RBM25, PRDM16, ZNF740, KCNMA1, DGAT2,
KITLG, ZFAND3, TCF7L1, CASZ1, ANKRD17, B4GALT6, LTBP2, PCYT1B, IGFBP5, EXPH5, RREB1, FAM13A, GJA3, SPTSSA, SYT9, BAG5, TPBG, KALRN, ZNF200, RCL1, FAM131A, FBXW11, ZNF618, CHD9, FBXL20,
NFAT5, PSMD13, SUSD6, GCOM1, HNRNPC, BLTP3A, CAMK2A, DENR, TNPO3, HSD11B1, TOP2A, NCOR1, FHL1, TPM3, SREK1, ATP2C1, SNX20, SMYD5, GAD2, SCAF11, NFATC2IP, OBI1, NDUFA6, LACC1, MED4,
TRERF1, TNS3, SMAD7, CEP170B, PNMA1, FXR1, WASHC5, ZYG11B, TRRAP, HNRNPUL2, CBFA2T2, CNOT6, PATL1, POF1B, ZKSCAN2, CLASP2, RBM4, CXCL1, CREBBP, WAC, RBM14-RBM4, ATXN7L2, MTURN, EIF2AK1, GATAD2B,
DEDD, SLC4A4, CTPS2, CXCL2, SYT7, GRID1, NRXN3, HYAL2, PAPPA, ALG9, WBP11, NOL4L, PARP8, ETV1, ZNF322, YWHAG, KREMEN1, TMEM87A, ZNF280C, E2F3, TSC1, BMAL1, HOXC10, AXIN2, UBE3A,
CACNA1C, DCBLD2, RYBP, NAV2, FUT9, CPEB4, CHERP, ZNF449, TANC2, PLEKHH2, SPIN1, TSPYL1, AHNAK, DIP2B, WASL, BCORL1, PCLAF, KCNIP1, UBE2N, MAPRE3, ACVR1C, SLC7A1, KDM5A, CLTC, PIP4K2C,
MAP3K20, CHD3, PJA2, NR2C1, RPRD1A, SYT1, ZFPM2, ZC3H7B, UBE2D3, BEND4, CCDC178, CACNA2D2, CASP2, SEPHS1, MAP3K5, CLYBL, PTCD3, RAB14, KANSL1, KIAA0408, FIGN, ARL8A, FOXD2, SSH1, LGSN,
FBXO45, MXD4, OTUD5, HSPA5, RPS6KA3, BICRA, UBE2L3, PTPN23, WDR26, KCNIP3, DCC, SNX27, TK1, ATOSA, CRISPLD1, YWHAZ, SOX5, NAP1L1, CCR9, ARGLU1, SP4, FBXO9, TEAD3, STAMBP, FBXW7,
ACVR2A, ZHX3, CCL22, EMP1, DNM1L, CCN4, SLC25A12, CUL3, ADGRL2, MIP, TCEANC2, HOXA5, RCOR2, UBN1, HS2ST1, ELAVL1, SETBP1, NRIP1, PDS5B, ID4, MAB21L1, LHX6, TSPAN3, CNTNAP2, RGS7BP,
CELF1, SLC24A2, PLPP3, NOVA1, ANTXR2, ELAVL2, IRF6, ZNF236, RAB8A, MDGA1, SCARB2, FGFR1, ZC3H12C, ABCG5, FAM120C, TAF1, HOXB3, GPD2, SMAD4, KMT2A, CEMIP2, RAB4B, ZIC1, TMED10, SORCS1,
HMGA1, MKNK2, PEA15, RAB5B, PAK6, KIAA1549, WASF3, WDTC1, LRRC55, RAB3A, STK17B, PDK3, CTDSPL, RASAL2, S100PBP, FGF12, STX1B, SNX1, LAMP2, ZEB2, ATP2B1, ESR1, CALM3, ARHGEF12, STXBP5L,
E2F2, GGA2, ARID2, NGFR, SLITRK4, ZNF516, PRKAA2, SBNO1, SYNCRIP, SH2B3, PRRT2, SECISBP2L, LIN7C, KCNK10, PLCL1, DDX3X, MARCKS, SLC7A6, ANKRD12, UBE2H, ZDHHC3, KCNA6, SLC15A2, ZNRF1, GDF11,
MAPK1, ZNF652, ATXN7, TCF4, ARHGEF37, COL8A2, STK40, USP31, NTRK3, C3orf70, BMP8B, FBXO33, TMEM178B, EFNB1, NSD2, ATP2B4, GDAP2, LYRM2, APBA1, GRSF1, TMOD2, SOX6, SESTD1, EREG, IL17RD,
GRHL2, PIP4K2B, CDH6, NFIA, XIAP, UTP25, SLC2A13, NPNT, ADCY1, MTCL3, GPR173, ELFN2, NFIB, DENND11, INTS6

Gene list: hsa-miR-4773
Link: http://www.targetscan.org/cgi-bin/targetscan/vert_70/targetscan.cgi?mirg=hsa-miR-4773
